negative regulation of microtubule nucleation
Rattus norvegicus, Gene Ontology annotations

Any process that stops, prevents or reduces the frequency, rate or extent of microtubule nucleation.

Identifier: GO:1905833
Synonyms: down regulation of microtubule nucleation; down-regulation of microtubule nucleation; downregulation of microtubule nucleation
Parent terms: is a regulation of microtubule nucleation; is a negative regulation of microtubule polymerization
Regulates: negatively regulates microtubule nucleation
Aspect: biological process
Evidence codes: ISO sequence orthology; ISS sequence or structural similarity

Genes annotated directly (1):
- Arhgef7 (Rho guanine nucleotide exchange factor 7): involved in, ISS; ISO
